# absent eyelids

Organism: Mus musculus (genes given as human orthologs)
Source: Harmonizome dataset MPO Gene-Phenotype Associations
Set type: phenotype
Association: gene-phenotype associations from phenotyping studies of knockout mice
Measurement: association by various assays depending on phenotype

Absent eyelids. (Human Phenotype Ontology, HP_0011224)

Genes (11):
CECR2 CELSR1 EGFR FGFR2 FRAS1 FREM1 FREM2 GAB1 SCRIB TFAP2A TP63

Link: http://www.informatics.jax.org/searches/Phat.cgi?id=MP:0001341
